Signature: Leukemia_Tavor03_33genes
Species: Homo sapiens
Database: GeneSigDB
Description: TABLE II C/EBPa down-regulated genes in KCL22 cells a Mean -fold changes were calculated using a simple division of raw expression values between experimental sample and control.
b Probability of a false-positive on individual genes using Student?s t test is reported as p values
Tissue: Leukemia
Study organism: Human
Platform: affy_HuGeneFL
Source paper: PMID 14517214, Table21

Genes (32):
A2M, AKR1B1, CRADD, FOXO1, FXR2, GAL, GATA2, GJA1, GP9, H1-10, HLA-B, ICAM2, IFI27, IFI6, ISG15, ITGB5, KLRC1, KLRK1, LYL1, MAP1B, MMRN1, MYC, OAS2, PFN2, PLOD2,
RIN1, SERPINB1, SULT1A4, TBXAS1, THBD, TNFSF10, ZBTB48
